ZNF790 (Homo sapiens): relations recorded in curated interaction databases

ZNF790 interacts with ACD (IntAct/BioGRID) [PMID 21044950]; POT1 (IntAct/BioGRID) [PMID 21044950]; TERF1 (IntAct/BioGRID) [PMID 21044950]; TINF2 (IntAct/BioGRID) [PMID 21044950].